interleukin-6 receptor complex
Canis lupus familiaris, Gene Ontology annotations

A hexameric protein complex consisting of two molecules each of interleukin-6, interleukin-6 receptor alpha chain, and gp-130.

Identifier: GO:0005896
Synonyms: IL-6 receptor complex
Parent terms: is a plasma membrane signaling receptor complex
Aspect: cellular component
Evidence codes: IEA electronic annotation

Genes annotated directly (2):
- IL6 (interleukin 6): part of, IEA
- IL6R (interleukin 6 receptor): part of, IEA
